ZNF341 (zinc finger protein 341)
Homo sapiens, ChEA3, GTEx co-expression library

Content: the 300 genes whose expression follows the factor's most closely across GTEx samples

Co-expressed genes (300):
QTGAL, TLR9, XKR8, SH3BP5L, FRAT2, B9D2, C19orf38, WAS, C3orf62, SCNM1, PEAK3, FUT7, NCF1B, RASGRP4, GPSM3, NFE2, LILRA2, ICAM3, NCF1C, AP5B1, SELPLG, S1PR4, ZDHHC18, LINC00528, SIGLEC5,
SLC12A9, ARL11, DHRS13, DOK3, NCF4, SPI1, RGS19, GLT1D1, RHOG, FGD3, PSTPIP1, NCF1, GRK6, LILRB3, MYO1F, CFP, ARMC7, CDA, ABTB1, SH2B2, C16orf54, NLRP12, GPR141, ST20, VAV1,
SHKBP1, PYCARD, BIN2, NCF2, HCK, NSUN5, SIRPB1, TIPE2, TREML2, PELATON, PIK3CD-AS1, TNFRSF10C, C3orf86P, ZMAT5, FPR1, NCF4-AS1, ARHGDIB, ALKBH4, GMIP, APOBR, CCDC22, IGSF6, FRAT1, SIGLEC7, SLC22A4,
SNX20, LRFN1, STX10, GEMIN7, RAC2, MXD3, MSRB1, CIDEB, JAML, CLEC4A, TOP3A, SIRPB2, CEACAM3, NAIF1, LRRC25, CD300LF, ST3GAL2, LAT2, MOB3A, ARRB2, NFAM1, PILRA, SIGLEC9, CXCR1, LILRA1,
PRAM1, ARHGAP9, NLRC4, SNAI3, OSCAR, HBB, LINC00937, SOWAHD, LILRA6, AGTRAP, IFITM2, WRAP73, HCG27, CEACAM21, XPO6, APBB1IP, CST7, DYSF, PPCDC, SUPT4H1, ZNF467, S100Z, ZNF319, ZNF746, RARA-AS1,
RGL4, VSIR, CORO1A, SNX11, LST1, TYROBP, DPEP2, FBXO6, MEFV, RAB24, REM2, CSF2RA, CPPED1, CEACAM4, SEMA4A, ADAM8, GP9, RPS6KA1, TREML3P, PIK3CG, DEDD2, FGR, HBA2, LIN37, ADGRE2,
NFE4, BASP1-AS1, BORCS6, ADGRE3, APOBEC3A, CSF3R, SIGLEC14, RINL, ADGRG3, GAPT, H2BC4, FFAR2, PTAFR, FADD, PPP1R3D, LPAR2, HRH2, ANKRD13D, FCGR1BP, TBXAS1, RIN3, BLOC1S3, SELL, BACC1, EVI2B,
PTCRA, UBXN2B, ALPL, LY6G6F, ZNF586, CYTH4, RNF167, CCNJL, C5AR2, MED11, IGFLR1, VSTM1, H3-3A, LINC01270, FCER1G, CYB5R4, USB1, FPR2, ZNF18, ARHGAP30, SENCR, BORCS8, CD53, ITGAM, LINC00324,
C1orf162, ALOX5AP, NHSL2, LILRA5, FAM157A, TTC9C, TLR5, RIPOR2, PADI4, CXCR2, FLOT2, MYD88, ARPC4, GPR132, B3GNT8, LSP1, VMA12, JAK3, STXBP2, CD300C, SECTM1, LCP1, CARD8-AS1, TLR8, PLBD1,
CARD9, AOAH, OPRL1, ARSG, IL17RA, MIIP, C14orf93, TLR6, TLR1, VIM-AS1, PPM1N, RELT, LINC02285, CYBC1, PLXNC1, FCGR2A, WRAP53, ARHGAP25, AQP9, SMAP2, ITGB2, LIMD2, APBA3, NAIP, PFKFB4,
P2RY13, ZNF787, CKLF, RNF113A, TASL, PGS1, FMNL1, COTL1, SHISAL2A, GP1BA, USP10, BST1, PIRAT1, SLC16A3, PIK3CD, ACAP1, CLEC4E, CRLF3, ITGB2-AS1, GMFG, YIPF1, LAPTM5, GMEB1, HDAC10, BID,
DHX34, MSL3, NCR1, R3HDM4, LINC00243, PPM1M, SLC9A8, PYGL, UNC13D, IL18RAP, IL2RG, CD300LB, AQP10, IL10RB, DEF6, LINC00877, FERMT3, LINC01410, RFXANK, BANP, INKA2, UBALD2, IMPDH1, NMI, TUBB1
